axon midline choice point recognition
Rattus norvegicus, Gene Ontology annotations

The recognition of molecules at the central nervous system midline choice point by an axon growth cone; this choice point determines whether the growth cone will cross the midline.

Identifier: GO:0016199
Parent terms: is a axon choice point recognition
Aspect: biological process
Evidence codes: IEA electronic annotation; IEP expression pattern; ISO sequence orthology; ISS sequence or structural similarity

Genes annotated directly (7):
- App (amyloid beta precursor protein): acts upstream of or within, ISO | involved in, ISS
- Diaph1 (diaphanous-related formin 1): acts upstream of or within, ISO
- Diaph2 (diaphanous-related formin 2): acts upstream of or within, ISO
- Foxg1 (forkhead box G1): acts upstream of or within, ISO
- Robo1 (roundabout guidance receptor 1): involved in, IEP PMID:18986510; IEA; ISO
- Robo2 (roundabout guidance receptor 2): involved in, IEA; ISO
- Robo3 (roundabout guidance receptor 3): involved in, IEA; ISO
